lipid
Homo sapiens, Harmonizome dataset GeneRIF Biological Term Annotations

'Lipids' is a loosely defined term for substances of biological origin that are soluble in nonpolar solvents. They consist of saponifiable lipids, such as glycerides (fats and oils) and phospholipids, as well as nonsaponifiable lipids, principally steroids. (Chemical Entities of Biological Interest Ontology, CHEBI_18059)

Set type: biological term
Association: gene-biological term associations from literature-supported statements describing functions of genes
Measurement: association by literature curation

Genes (918):
ABCA1, ABCA10, ABCA12, ABCA2, ABCA8, ABCB1, ABCB11, ABCB4, ABCB9, ABCC1, ABCG1, ABCG4, ABCG5, ABCG8, ABHD5, ACACB, ACAD10, ACAD9, ACADVL, ACBD3, ACE, ACLY, ACSF3, ACSL3, ACSL4,
ADAM12, ADAM17, ADARB2, ADCY6, ADCY8, ADD2, ADIPOQ, ADIPOR1, ADIPOR2, ADORA2A, ADRA1A, ADRA2A, ADRB2, ADRB3, AGAP2, AGER, AGK, AGO2, AGPAT2, AGTR1, AHSG, AKAP12, AKAP5, AKR1B10, AKT1,
AKT2, ALAD, ALDH1A3, ALDH2, ALOX12, ALOX15, ALOX5, AMOT, ANGPTL3, ANGPTL4, ANGPTL6, ANGPTL8, ANXA2, ANXA6, AOX1, AP2A2, APLN, APOA1, APOA2, APOA4, APOA5, APOB, APOBEC3G, APOC1, APOC2,
APOC3, APOC4, APOD, APOE, APOF, APOH, APOL1, APOM, APOO, APP, AQP2, AQP5, AR, ARF1, ARF4, ARF5, ARHGAP35, ARID3A, ARL4C, ASAH1, ASIC1, ATF6, ATG14, ATG2A, ATG2B,
ATP2B1, ATP2B2, ATP2B4, ATP5F1B, ATP7B, AUP1, AWAT2, AZGP1, B2M, BACE1, BAD, BAX, BCHE, BCL2L1, BCO1, BDKRB1, BDKRB2, BDNF, BECN1, BHMT, BID, BMPR2, BPI, BSCL2, BST2,
BUD13, C3, C5AR2, CACNA1C, CACNA1D, CAMK4, CAMP, CAPN1, CAPN10, CARD11, CASP14, CASP2, CASP3, CASR, CAT, CAV1, CAV2, CAVIN1, CBL, CCK, CCL2, CCNB1, CCR5, CD14, CD19,
CD1A, CD1B, CD1D, CD1E, CD2, CD24, CD244, CD247, CD28, CD36, CD38, CD3E, CD4, CD40, CD40LG, CD44, CD48, CD74, CD82, CD86, CDC42, CDH13, CDH2, CDK1, CDKN1A,
CDKN2B-AS1, CDT1, CEACAM1, CEACAM5, CEACAM8, CEBPA, CERK, CERS3, CERT1, CETP, CFTR, CHRNA4, CHRNA7, CIDEA, CIDEB, CIDEC, CILP2, CLEC1B, CLEC2B, CLEC7A, CLIC1, CLIC2, CLN3, CLTC, CLU,
CMA1, CNR1, CNR2, COG6, COL23A1, CP, CPM, CPT1A, CPTP, CR1, CRISP2, CRISPLD2, CRNDE, CRP, CRTC2, CS, CSF3R, CSK, CSTB, CTBP1, CTLA4, CTSD, CXCL1, CXCL12, CXCL16,
CXCL8, CXCR4, CYB5R3, CYBA, CYBB, CYGB, CYP17A1, CYP19A1, CYP1A2, CYP1B1, CYP27A1, CYP2C8, CYP2E1, CYP2J2, CYP4V2, CYP7A1, DCC, DDT, DEFA1, DEFB103B, DEGS1, DGAT1, DGKE, DHCR24, DHRS3,
DKK1, DMD, DNM2, DPP4, DRD4, DUOX1, DYRK3, DYSF, EDF1, EDN1, EEA1, EGF, EGFR, EHD1, EMP2, ENPP1, EPAS1, EPB41, EPB41L2, EPB42, EPHA2, EPHX1, EPN1, ERBB2, ERFE,
ERLIN2, ESR1, ESR2, ESYT2, ETFDH, EZH2, EZR, F10, F2R, F3, F5, F7, F8, FABP1, FABP2, FABP3, FABP4, FABP5, FABP7, FADS1, FADS2, FAF2, FAM3A, FAM3B, FAR1,
FAS, FASLG, FASN, FAT1, FBP1, FBXW7, FCER1G, FCGR1A, FCGR2A, FCGR2B, FCGR3A, FETUB, FGF1, FGF2, FGF21, FGF23, FGFR3, FGFR4, FGL1, FLG, FLNA, FLOT1, FLOT2, FN1, FOXA1,
FOXO1, FPR2, FTO, FURIN, FXYD2, FXYD3, FYB1, FYN, G6PC1, GALNT2, GAS1, GBA1, GBF1, GCK, GCKR, GCNT1, GFPT1, GFRA4, GGT1, GH1, GHRL, GHSR, GIP, GLB1, GLCE,
GLIPR2, GLP1R, GLRA1, GLTP, GMNN, GNA12, GNA13, GNAI2, GNAQ, GNAS, GNLY, GOT2, GP6, GPAA1, GPR119, GPX1, GRB2, GRIN1, GRIN3A, GRM1, GRN, GSK3B, GSN, GSTM1, GSTP1,
GYPA, HADHB, HBA1, HBB, HCRT, HDAC3, HDLC3, HEPACAM, HEXB, HFE, HHAT, HIF1A, HK2, HLA-G, HMGCR, HMOX1, HNF4A, HNRNPD, HRAS, HSF1, HSPA1A, HSPA4, HTR1A, HTR7, HTT,
IAPP, ICAM1, IDH1, IFNA1, IFNG, IFNGR1, IFNL3, IGF1, IGF1R, IGFBP1, IGFBP3, IL10, IL13, IL15RA, IL17A, IL18, IL1B, IL1R1, IL2, IL27, IL2RA, IL4, IL4R, IL6, INPP4B,
INPPL1, INS, INSIG1, INSIG2, IRF3, IRGM, IRS1, ITGA5, ITGA6, ITGAX, ITGB1, ITGB2, ITGB3, ITGB4, ITK, JAK2, KCND2, KCNE1, KCNH2, KCNJ12, KCNJ2, KCNJ3, KCNMA1, KCNN3, KCNQ1,
KCNQ5, KDR, KEAP1, KIF6, KL, KLF14, KLF15, KLF6, KLK1, KLRK1, LAPTM5, LAT, LBP, LCAT, LCK, LCN1, LCP1, LCP2, LDLR, LEP, LEPR, LGALS4, LGALS9, LHCGR, LILRA2,
LILRB2, LINGO1, LIPA, LIPC, LIPE, LIPG, LMLN, LMNA, LPA, LPCAT1, LPCAT2, LPCAT3, LPIN1, LPIN2, LPL, LRP1, LRP5, LRP6, LSR, LSS, LTBR, LY96, LYN, MAGEE1, MAPK1,
MAPK14, MAPK3, MAPK8, MAPK9, MAPT, MARCKS, MBL2, MBP, MBTPS2, MC2R, MCHR1, MCOLN1, MDGA1, MED25, MEDAG, MET, MGLL, MICA, MIF, MIR107, MIR122, MIR138-1, MIR17HG, MIR192, MIR219A2,
MIR24-1, MIR27A, MIR30C1, MIR33A, MIR33B, MIR379, MIR483, MLXIPL, MLYCD, MME, MMP14, MMP17, MMP3, MMP7, MMP9, MORC2, MPG, MPO, MS4A1, MSR1, MTHFR, MTM1, MTMR12, MTMR2, MTMR6,
MTOR, MTRR, MTTP, MVP, MYC, MYLIP, MYO1C, MYOF, NAMPT, NCAM1, NCAN, NCEH1, NCF1, NCOA3, NCOA6, NCOR1, NDRG1, NECTIN1, NEWENTRY, NF1, NFASC, NFE2L2, NFKB1, NHERF1, NIPAL4,
NLRP3, NOS3, NOX1, NPC1, NPC1L1, NPFFR2, NPPA, NPPB, NPTX2, NR1H2, NR1H3, NR1H4, NR1I2, NR1I3, NR2C2, NR3C1, NR4A1, NR4A2, NR4A3, NR5A1, NRAS, NRIP1, NSDHL, NTN1, NUAK2,
NUCLEOLIN, OLR1, OPA1, ORAI1, OSBP, OSBP2, OSBPL11, OSBPL1A, OSBPL2, OSBPL8, OSBPL9, OTOF, OXTR, P2RX1, P2RX2, P2RX3, P2RX4, P2RX7, P2RY1, P2RY12, PAFAH1B2, PAK2, PANK2, PARK7, PBX4,
PCDH15, PCK1, PCSK1, PCSK5, PCSK9, PDE4A, PDE5A, PDGFRB, PDK4, PDX1, PDYN, PECAM1, PER2, PF4, PFKFB2, PHB1, PI4KA, PI4KB, PICK1, PIK3C3, PIK3CA, PIK3CB, PIK3CG, PIK3R1, PINK1,
PIP4K2A, PITPNM1, PLA2G10, PLA2G2A, PLA2G4A, PLA2G4C, PLA2G5, PLA2G6, PLAU, PLAUR, PLCG1, PLCG2, PLD1, PLD6, PLEKHA8, PLIN1, PLIN2, PLIN3, PLIN4, PLIN5, PLN, PLPP1, PLPP3, PLPP6, PLSCR1,
PLTP, PML, PNPLA2, PNPLA3, PNPLA6, PON1, POR, PPARA, PPARD, PPARG, PPARGC1A, PPP2CA, PQBP1, PREX2, PRF1, PRKAA1, PRKAA2, PRKAB1, PRKACA, PRKCB, PRKCQ, PRKCZ, PRLR, PRNP, PROM1,
PROM2, PSAP, PSEN1, PSPN, PTAFR, PTEN, PTGDR, PTGDR2, PTGIR, PTGS2, PTH, PTK2, PTK2B, PTPN1, PTPN11, PTPN6, PTPRC, PTPRZ1, PYY, RAB18, RAB1A, RAB40C, RAB4A, RAB5A, RAB9A,
RABAC1, RAC1, RAI1, RANBP9, RAP1A, RAP1B, RAP2B, RARA, RASAL1, RBP4, RDH12, RET, RETN, RETNLB, RFTN1, RGN, RGR, RGS16, RGS4, RGS5, RHOA, RHOG, RICTOR, RNASE3, RND1,
RND3, RNF139, RORA, RPS6KB1, RSAD2, RUNX2, RXRA, RYR2, S1PR2, SAA1, SAR1B, SCAF1, SCARB1, SCD, SDC1, SEC14L1, SEC22B, SELE, SELENOP, SELP, SELPLG, SEMA4D, SERPINA1, SESN3, SF1,
SFTPA1, SFTPB, SFTPC, SFTPD, SGMS1, SGMS2, SH3GLB1, SHBG, SIGLEC1, SIGMAR1, SIRT1, SIRT3, SIRT6, SLC10A2, SLC25A10, SLC25A14, SLC26A5, SLC27A1, SLC27A3, SLC27A4, SLC27A5, SLC2A1, SLC2A3, SLC30A8, SLC4A1,
SLC6A3, SLC6A4, SLC7A3, SLC7A5, SLC8A1, SLC9A1, SLU7, SMPD2, SNAP25, SNCA, SNCB, SOAT2, SOCS3, SOCS7, SOD1, SOD2, SORT1, SPART, SPHK1, SPHK2, SPTA1, SRC, SREBF1, SREBF2, ST3GAL4,
ST6GAL1, STAR, STARD10, STARD3NL, STARD4, STARD5, STARD6, STAT1, STAT3, STIM1, STK11, STOM, STS, STX1A, SUFU, SULT1E1, SULT2B1, SYK, SYT1, TBK1, TBL2, TBXA2R, TCF3, TCF7L2, TFR2,
TGFB1, TGM1, TGM2, TGOLN2, THBS1, THRA, THRB, TLR2, TLR4, TLR5, TLR6, TLR9, TM6SF2, TNF, TNFRSF10A, TNFRSF10B, TNFRSF14, TNFRSF1A, TNFRSF21, TNFRSF4, TNFRSF8, TNFSF10, TNFSF11, TNFSF14, TNFSF4,
TNK2, TP53, TRIB1, TRIB3, TRIP11, TRPC1, TRPC3, TRPC5, TRPC6, TRPM8, TRPV1, TRPV5, TSPO, TXNIP, UBIAD1, UBXN2A, UCP1, UCP2, UCP3, UGT1A1, ULBP1, ULBP2, ULBP3, USF1, UTRN,
VCAM1, VCP, VDAC1, VDAC2, VDR, VEGFA, VEGFB, VIM, VLDLR, VNN1, WAS, WWC1, WWP1, XBP1, XRCC5, XRCC6, ZAP70, ZPR1
